Organism: Homo sapiens
Source: ChIP-Atlas target genes
Method: ChIP-seq peaks within 1 kb of the transcription start site, averaged over public experiments; at most 1,000 genes are listed

Genes ranked by mean peak score (1000):
ZBTB4, POLR2A, WDR74, CDC25C, FAM53C, CALM1, SRSF7, MYLIP, POLDIP3, DNAJC25-GNG10, DNAJC25, FAM227B, DTWD1, H4C15, H4C14, C12orf57, ADAR, NXF1, ANO10, UBE2S, ABHD5, GTF2A1, H4C12, TAF4, CSRNP2,
H4C11, SLTM, AFF1, KDM4A, PRDX1, MTRNR2L8, JPT1, JMJD1C, POLR2J3, RPS20, STAT1, SPTAN1, CITED2, MKNK2, MRPL44, TATDN1, NDUFB9, ZNF326, MKLN1, RAD54L2, SIRT4, SERP1, EIF2A, P4HA1, TOB1,
SENP6, ARL15, RBM43, SLC20A1, SFT2D3, ZNF143, DPY19L4, H2AX, GTF2B, IER5, ZNFX1, DESI2, GADD45B, TMEM68, TGS1, XRN1, H4C3, SLC71A1, HNRNPAB, C2orf69, PEX3, ADAT2, POMZP3, RPL12, LRSAM1,
SRSF2, COX18, DNAJB1, MFSD11, NSMAF, NDUFAF6, LSM6, SOCS1, TRIM25, CNIH1, CEBPA, MAT2A, TUBB4B, NKIRAS1, SOD2, MTHFD2L, CPSF6, SKP1, FBXW2, SRSF11, C5orf24, AMD1, VWA8, RPL15, SESN1,
CARNMT1, REEP3, ZFAND5, H3-3B, H1-2, SLC24A1, INTS14, EIF4A2, RC3H2, TFRC, TERF1, HEXIM1, FUS, CSKMT, C11orf98, UBC, KDM1A, ATF3, HMGB1, SMC4, RPS12, STX17, GPCPD1, APTX, MTF2,
MBNL1, BTBD1, CTNNB1, NOCT, TNPO1, BORCS5, ERAP1, YBEY, MCM3AP, EIF4A3, VAMP1, PSMD14, WTAP, EFR3A, EEF1A1, NLRC5, SDE2, RPL3, BTG1, SLC7A5, DGAT1, MTRFR, SGK3, SRSF6, UBE2V2,
TMEM117, BCAP29, NBN, RNF169, TCF12, SLC30A5, DNAJA1, DDX60L, TSEN15, TAF15, RIPK2, PITRM1, DR1, KATNBL1, ABHD17B, STK3, POR, C9orf85, MARCHF7, H2BC21, H2AC20, MAP3K20, SMURF2, SLC25A33, PABPC1,
GTF3C6, RSRP1, H2AC21, PELI1, SYPL1, ERCC6L2, MKRN2, TACC1, SMIM10L1, PRH1-TAS2R14, NDRG1, DCAF10, IRAK3, CEP350, TRA2B, TUBA1B, DERA, LSM14A, PLAG1, CHCHD7, ASPH, PAIP1, EXOSC6, USP18, PCGF5,
DYNLT2, ERMARD, PNP, SRSF3, MOB4, RHOB, GOLGB1, HIPK3, C8orf76, PARP9, DTX3L, USPL1, MRPS30, C1orf53, MTRF1, AGO3, ZNF92, SLC3A2, TMEM71, EIF4G2, GLUL, CRLS1, H3C15, H3C14, ZNG1E,
JUND, SPIDR, VRK2, PHF20L1, RBBP6, NFKBIZ, SENP5, GCFC2, USP33, SECISBP2, NAA16, FBXL5, LSM8, TEX10, LYPLA1, ZBTB37, CGGBP1, LATS1, ASH1L, MEPCE, GORASP2, FAM43A, PDCD2, H2AC19, H2AC18,
USP47, VPS54, H2BC18, SLC1A5, GOLPH3, PTBP3, NDUFV2, TMSB10, RANGAP1, NIPBL, ACSL3, FEM1C, FBXO4, SLC20A2, LUC7L3, EEF2, SEC31A, NOTCH2NLA, PDXDC1, SMIM19, SLC25A32, DCAF13, HNRNPH1, TM9SF3, RBM12B,
CIRBP, HINT1, GLG1, CEP120, NAE1, PAK2, ZNF124, RPLP0, ZCWPW1, BIRC2, ASF1A, TARS3, PCNX4, ZNF800, VPS13B, SARAF, ADPGK, PPP3CC, MTHFD2, PXT1, KCTD20, PABPC4, H1-10, H3C13, PFKFB3,
ABCD3, OSGIN2, PRDM2, RNF115, POLR3C, RMND5A, CDC50A, LRRC37A3, EPC1, TMEM267, INTS6, RNF103-CHMP3, USP25, NEK9, TMEM41A, EIF1, PSMA1, ECHDC1, RBM25, STX18, TRIM44, FLT3, FAM133B, TBCA, PDE7A,
SIRT1, SELENOT, MCL1, ELAC1, AMACR, RAB18, TRIM24, TSPAN10, NPLOC4, ZNF627, ZFYVE9, DRC8, NUDCD1, ZC3H6, CCNC, H2AC11, UBXN2B, RPS6, RPS3, OPN3, CHML, MTRNR2L2, NCOR1, TPI1, PAG1,
MACROH2A1, PPP1R8, ZC3H7B, H1-3, PSMG2, UBQLN1, USP24, YLPM1, MIOS, TM2D3, TMEM245, ZNG1C, NFKBIA, PPP2R5A, SLC35A3, CCNL1, EIF2D, RNF19A, NCOA5, CEP76, KIF5B, MAK16, TTC17, MANBAL, H2BC11,
TPD52, FOCAD, THUMPD2, HAPSTR1, FAM47E, SDCBP, HSP90AA1, PPP1R2, LRRFIP2, ANKRD40, NOTCH2NLC, PTDSS1, MTERF3, STMP1, NABP1, GNB4, TOR1AIP1, RCC1, FNTA, LYN, GPHRA, THAP1, KANSL2, SLC9B2, SNAI1,
H1-4, NOTCH2, CD55, TUBA1C, TRIM28, MAML1, ZNF18, CALR, ARL14EP, ITSN2, RDX, ADSS2, FAF1, ARF6, ZNF84, PTAR1, CELF1, HNRNPD, PARP2, RAD52, ZNF451, BAG2, EIF5, FAM228B, MAP4K3,
TRAPPC11, RWDD4, WDR53, FBXO45, MAPK1IP1L, LRCH3, ATP1B3, BAZ2B, BRD2, NCOA3, CBX3, DBR1, TNKS2, CDK5RAP1, TAP2, DSCC1, VRK1, SCARB2, INTS5, IL4I1, ASH2L, MMAA, GTPBP8, RIPK1, TOMM20,
ACYP2, ERN1, TRAF7, RINT1, RPS27, ANKRD46, NIPAL2, YTHDF3, SRSF10, IFRD1, MOB1A, MTRR, FASTKD3, CKS2, SAV1, MAPKAP1, HSPA5, BLTP3B, HEATR5A, CYCS, ARL6IP1, GOSR2, FKBP5, IRF1, RPL5,
SEC14L1, DENND6A, PTPN4, ATR, RNF19B, TP53BP2, RC3H1, ADK, RPL37, H3C1, POLR2M, H4C1, PDCD6IP, ATP5F1E, GPHRB, POLR2D, CYRIB, SYK, ZNF654, EHD1, DEPDC1B, WDR27, C6orf120, ACTR3B, EIF2AK2,
SLC39A10, RMND1, DCPH1, KLHL20, GLS, BCL2L13, RPL22L1, CDC42SE2, UBE2J1, DDX1, CHIC2, H3C2, ATXN7, CSGALNACT2, RBM34, ATP11B, ZCCHC7, COP1, CLTA, ATL1, CALM2, EGLN1, DMTF1, PLEKHF2, C2orf42,
NUDT15, AZIN1, RPAP2, LIN9, GLMN, POLG, AGL, NDE1, RB1CC1, BIRC6, MATR3, RESF1, ATAD2, ARFGEF1, NDUFC2-KCTD14, NDUFC2, FAM241A, CREM, WASHC4, FRYL, ID2, AARS2, NUDT4, TANK, ATP13A3,
ARFGEF2, FIP1L1, MRPL21, IGHMBP2, KCTD3, SCFD1, SAXO1, RRAGA, ZBTB35, SLC35F5, UBR4, MARCHF6, TIGD1, EIF4E2, NUFIP2, ELF2, UBXN4, RWDD1, AHCTF1, HERC3, MAP4K5, NIP7, COG8, KLHL11, RPL13A,
ARRDC3, RPL6, RIMOC1, HSF2, SREK1IP1, MTMR10, KLHL2, CWC27, SUCO, CBFB, TMEM181, IFI27L1, DDX24, KAT6A, AGPS, MAPK1, RICTOR, PKN2, STK17A, ACAP2, HMGB2, CDKN2AIP, EMB, GARS1, YWHAG,
KIAA1586, JUNB, FTL, PTPN1, C21orf91, ARL5A, DDIT4, ZNF622, LDHA, SESN2, ARSG, ANKRD17, TMEM242, INTS12, GSTCD, VDAC3, FBXW4, RPLP1, YWHAH, GCLM, CHAMP1, ZNG1F, C19orf48P, IMPDH2, FAM91A1,
BRIX1, ETNK1, DDX5, H2BC12, H2AC12, STK38L, VMA12, POLDIP2, ZNF398, MRPS35, H3-3A, RAF1, PLSCR1, TRAM1, RNF141, OTULIN, DPH5, LEMD3, MTMR12, TERF2, HECTD1, AHI1, ZBED11, ODC1, USP45,
MTDH, SPCS3, WDR47, POLR1F, BCAT1, YWHAB, DIS3L, DOCK7, TUBD1, RPS6KB1, PYURF, PIGY, NOL7, MBD4, IFT122, RUSF1, AKIRIN2, RANBP2, UAP1, GDI2, YWHAQ, CTBS, PSMD6, RPS26, COPS8,
LUC7L2, TMEM50B, NGLY1, OSBPL8, MICU2, SPECC1L, NCAPG, PPP4R3A, KLF7, XPA, DNM1L, RPL36AL, MGAT2, CSNK1G3, BCLAF1, PDE12, BANK1, URGCP, UBE2D1, MTREX, DHX29, EEA1, SMC5, ICE2, TMED7-TICAM2,
TMED7, TNPO3, HP1BP3, UNC50, COA5, TMEM123, EPB41, SLC25A3, UBB, KLHL9, SUPT20H, EPM2A, GTF2E2, AASDH, RCN2, TM2D1, CLN5, DYNC2I1, THAP5, PSMD8, DNAJB9, EIF4A1, NUP62, ATF5, RUFY1,
TMEM131, PPM1B, OXR1, SLC35D1, PMAIP1, PIK3CA, IMPA1, HNRNPA2B1, SMN2, SMN1, KBTBD3, AASDHPPT, B2M, TVP23B, AVEN, SCAF4, HEXIM2, UHRF2, NDEL1, SLF1, KIAA0825, PARK7, TMX1, ETFA, CDC37L1,
ZCCHC3, TUBGCP5, FAM3C, TAF12, USP34, SSB, RBM7, C11orf71, SMARCC1, BPNT2, COX5A, PMS1, ORMDL1, FH, FAM168B, VPS29, MSL2, KLLN, RTRAF, GTF2H2C_2, CASP7, DCPS, SCAF11, ADAM10, LRCH4,
FBXO24, RUVBL1, MTMR2, AKAP9, TACO1, MTCH2, COMMD1, MFF, PET117, KAT14, SACK1D, PTPN2, FDX1, CDKN3, RAP1B, ERI1, UFL1, NADK2, KCTD18, ACBD6, KANSL1, CCDC88A, NFYC, ING1, PTEN,
ZNF638, CAPZA2, EBAG9, SCLT1, C4orf33, RAB11FIP2, TMX4, SETX, MIDEAS, MAPK14, CACYBP, DENND1B, SKA3, MRPL57, ITGAV, RBM28, POLE4, DCP1A, AFG3L2, DNAJC9, GTF2H2, ZSWIM7, TTC19, UBE2D3, NBPF1,
PCNA, CNOT11, AKAP7, GNAI3, RXYLT1, ZC3HAV1, NDUFAF1, UGCG, DRAM1, ADAM17, NMI, EXOC5, AP5M1, FXN, ASCC3, HMGN1, ZCCHC8, RPS8, PTPMT1, MPPE1, WHAMM, SF3B1, GBE1, RBM33, RBM12,
CPNE1, AMZ2, CYP20A1, RPS3A, HSPA1B, ZBED5, NT5C3A, HNRNPF, AP3B1, SMARCA5, SMCHD1, C15orf61, SLC25A36, PPP3CB, TRIP11, TFDP2, IRF2, GTF2A2, EXOSC3, TNFSF9, CCDC117, RNF220, PLK2, XBP1, SRSF5,
MAN1A2, RNF139, BLOC1S4, GCA, ZNF397, TRIM37, KNTC1, EIF4H, BZW1, HSDL2, VCPIP1, C8orf44-SGK3, HEXB, NRF1, GTF2H2C, ZNF280D, STT3B, ARPP19, WASL, RNPS1, CLSPN, TATDN3, NSL1, GSN, RPL28,
UCHL5, RO60, LRRC58, CHD1L, ARSB, HES6, SUGCT, MPLKIP, CCT7, RANBP9, RAD9B, ATF4, SLX9, ZMAT3, ZC3H15, RMDN1, NCBP3, SEPSECS, EXT1, ANKRD13C, POMP, UBXN2A, MON2, GGH, PHF3,
SLC38A2, OPA1, DUSP1, SLAIN2, ZMPSTE24, UTP4, SEC61B, DERPC, CHTF8, ALG2, KLF6, MED23, OTUD3, COQ2, TOP2B, STIP1, RNF7, BLOC1S6, CLCC1, EEFSEC, RIC1, DCBLD2, PDIA3, TGFBRAP1, PPP1R15A,
TRMT61B, LAMTOR1, DMXL1, CAPN7, H4C4, HSP90AB1, GADD45A, RMI1, HNRNPK, GXYLT1, VPS36, DSE, MAPK8, PAXBP1, EEF1AKMT2, KATNAL2, DHRS7, RBM6, DOCK8, NUP133, RGL1, LEPROTL1, TP53RK, TGOLN2, RPRD1A,
PIAS2, UBE3A, NAA35, HENMT1, FAM120B, SMIM15, MORC3, UHMK1, ARHGEF11, SLC25A40, DBF4, HERPUD1, RNF38, KMT5B, CCDC138, TAOK1, PMPCB, BRAP, ACAD10, EIF2AK3, ZNF410, HSD17B12, CKAP5, ATP5F1B, PTPN11

Factor: KMT2A (lysine methyltransferase 2A)
